Gene list: FKBP14
Species: Homo sapiens
Database: Enrichr library BioPlex 2017
Set type: proteins that physically interact with the named protein or belong to its complex
Resource: http://bioplex.hms.harvard.edu/

Genes (21):
- ST3GAL2 (ST3 beta-galactoside alpha-2,3-sialyltransferase 2)
- FUT3 (fucosyltransferase 3 (Lewis blood group))
- ERLIN2 (ER lipid raft associated 2)
- S1PR2 (sphingosine-1-phosphate receptor 2)
- A2M (alpha-2-macroglobulin)
- FUT9 (fucosyltransferase 9)
- VNN2 (vanin 2)
- PRSS50 (serine protease 50)
- SUN2 (Sad1 and UNC84 domain containing 2)
- IDS (iduronate 2-sulfatase)
- DHH (desert hedgehog signaling molecule)
- DEFA5 (defensin alpha 5)
- TSHB (thyroid stimulating hormone subunit beta)
- POMGNT2 (protein O-linked mannose N-acetylglucosaminyltransferase 2 (beta 1,4-))
- TRHDE (thyrotropin releasing hormone degrading enzyme)
- SPACA3 (sperm acrosome associated 3)
- LYZL2 (lysozyme like 2)
- GNS (glucosamine (N-acetyl)-6-sulfatase)
- COL8A2 (collagen type VIII alpha 2 chain)
- GXYLT1 (glucoside xylosyltransferase 1)
- SERPINA4 (serpin family A member 4)
